GO term: GABA-A receptor complex
Species: Drosophila melanogaster
Database: Gene Ontology annotations
Description: A protein complex which is capable of GABA-A receptor activity. In human, it is usually composed of either two alpha, two beta and one gamma chain of the GABA-A receptor subunits or 5 chains of the GABA-A receptor subunits rho1-3 (formally known as GABA-C receptor).
Identifier: GO:1902711
Parent terms: is a GABA receptor complex
Aspect: cellular component
Evidence codes: IBA biological aspect of ancestor

Genes annotated directly: part of, IBA (4):
- CG8916 (uncharacterized protein)
- Grd (Glycine receptor)
- Lcch3 (Ligand-gated chloride channel homolog 3)
- Rdl (Resistant to dieldrin)
